Organism: Homo sapiens
Source: Enrichr library Rare Diseases AutoRIF Gene Lists
Set type: genes associated with a disease
Resource: https://amp.pharm.mssm.edu/geneshot/

Genes (12):
ABO, BCR, C2, C3, COL4A1, ERG, MARCO, MOS, POLE, PRL, STAR, TNF

Gene set: Susac syndrome
